Organism: Candida parapsilosis CDC317
Source: Gene Ontology annotations
Aspect: biological process
Evidence codes: IEA electronic annotation

Genes annotated directly: acts upstream of or within, IEA (4):
- VMA2 (H(+)-transporting V1 sector ATPase subunit B)
- TFP1 (H(+)-transporting V1 sector ATPase subunit A)
- ATP2 (F1F0 ATP synthase subunit beta)
- ATP1 (F1F0 ATP synthase subunit alpha)

Further genes annotated to more specific terms (10):
- atp6 (ATP synthase subunit 6)
- atp8 (ATP synthase subunit 8)
- atp9 (ATP synthase subunit 9)
- CDC19 (pyruvate kinase)
- CPAR2_207000 (uncharacterized protein)
- CPAR2_212780 (gluconokinase)
- CPAR2_600210 (uncharacterized protein)
- GND1 (phosphogluconate dehydrogenase (decarboxylating))
- GPM2 (Gpm2p)
- TPI1 (triose-phosphate isomerase)

GO term: ATP metabolic process
The chemical reactions and pathways involving ATP, adenosine triphosphate, a universally important coenzyme and enzyme regulator.
Identifier: GO:0046034
Synonyms: ATP metabolism
Parent terms: is a nucleoside triphosphate metabolic process; is a purine ribonucleotide metabolic process; is a purine ribonucleoside triphosphate metabolic process
Child terms with annotated genes: glycolytic process (6); ATP biosynthetic process (5)
